Gene set: PMC4905361 F2
Species: Homo sapiens
Database: Enrichr library PFOCR Pathways 2023
Study: PMC4905361
Set type: genes read from a pathway figure of a published paper
Resource: https://pfocr.wikipathways.org/

Genes (9):
- CAP1 (cyclase associated actin cytoskeleton regulatory protein 1)
- TRADD (TNFRSF1A associated via death domain)
- CYLD (CYLD lysine 63 deubiquitinase)
- TAB2 (TGF-beta activated kinase 1 (MAP3K7) binding protein 2)
- SHARPIN (SHANK associated RH domain interactor)
- TNF (tumor necrosis factor)
- CAP2 (cyclase associated actin cytoskeleton regulatory protein 2)
- RIPK1 (receptor interacting serine/threonine kinase 1)
- TAB3 (TGF-beta activated kinase 1 (MAP3K7) binding protein 3)
